# diol

Organism: Homo sapiens
Source: Harmonizome dataset GeneRIF Biological Term Annotations
Set type: biological term
Association: gene-biological term associations from literature-supported statements describing functions of genes
Measurement: association by literature curation

Genes (7):
AKT1, DNMT3A, DNMT3B, POLI, PTK2B, TOP1, TP53
